Organism: Homo sapiens
Source: TISSUES (Jensen lab), knowledge channel; confidence from 1 to 5 (part 3 of 3)
Aspect: BrendaTissueOBO

Genes annotated directly: confidence 4, UniProtKB-RC, continued:
PPP2R5D, COMMD8, RNF113B, TPRG1, NDUFA13, KIF20B, ALDH1A1, NT5C3B, NAE1, KASH5, SMIM14, KLF12, ATP2A1, ETFBKMT, GOLGA1, HNRNPA0, VTCN1, MRGPRX3, DHRS7B, DGKH, NPLOC4, SMARCAD1, DSE, ADI1, AEBP1,
PRMT9, WNT3A, SLC22A1, UBE2F, RAB5C, STAT3, HECTD1, FBLN1, PXYLP1, MALL, AHNAK2, ATP6AP1, MACO1, CMAS, EXOC1, SUN3, PIK3C3, MRC1, BMP3, TAGAP, ARHGAP1, LPIN2, CGGBP1, SLC39A13, NUMA1,
SLC15A3, TMEM163, ZNF512, FBXL12, UBAP2, CD180, PEX11A, MAGI1, BOP1, OXGR1, SOCS5, CLDND1, USO1, KCTD18, DMRT1, EBPL, DLG1, FOXR2, PSMD1, KRT2, GPHN, ZCCHC3, PTGIR, TBC1D7, NDUFS8,
ZFP28, ZNF135, RTN4, MED29, CRLF3, PTPN11, CPSF1, LITAF, GPR87, IMMT, PELI2, PRPF6, CDH6, NAAA, HDAC7, ZNF284, TMEM18, AOC3, ZNF621, GOLIM4, TTC21B, AP1M2, GLT8D2, ESF1, HINFP,
LEF1, PRMT6, RIMKLA, ZNF462, ATP5F1C, VTN, FRMD6, OR7A5, SMCP, SMCO3, BOD1L1, ENKUR, DZIP3, GJB6, ZPBP, ARPC2, AHR, OBI1, ZMYND12, CAPZA2, PAPSS2, CCNG1, CNPPD1, ARHGEF10, CHM,
OTC, NEGR1, PMAIP1, POLG, RITA1, ZNF683, VDAC1, OTUD4, APC, RNF7, OVOL2, CD200R1, EIF1B, INSL3, ISYNA1, ARHGEF19, ZNF302, KLK11, IL10RB, CA3, KLRG2, SPC25, OSBPL6, GPA33, SLC2A10,
DNAJB14, PANK4, ATPAF2, PAF1, CA7, STK17A, GDF7, SLCO2B1, CCL25, CMTR1, KANSL1, KRT19, DNAJC16, WWP1, AFTPH, UNK, COPA, SSB, RFLNB, RHOT1, RPS6KA4, NRDC, RCC1L, DUS3L, TMEM132C,
SP100, ATP6AP2, DPY19L3, CHRNA3, NASP, UPF2, AGTR1, HS1BP3, CAVIN1, SRPK3, FEZF1, LCN1, PPP1CB, LINC02912, PSME3IP1, CNN3, OXCT1, POMT2, TEX12, UBR3, SIPA1, DRD5, AP2A1, ZBTB39, ACE,
CRAMP1, ZNF266, PTPRA, USF3, SUPT6H, H3C1, SLC45A3, CAMK1D, ZNF709, ARHGDIB, CUL4A, ADAT2, CREBBP, NAA30, MIEF2, TTLL7, C19orf33, ARID5B, ZNRD2, KHDRBS1, FCGRT, PDXDC1, LYVE1, XPO1, CTNNB1,
POGLUT1, ARG1, RUSF1, GBF1, SLC25A40, ZNF684, VDR, MXRA8, HSFY1, ETV6, LTF, PGRMC2, SLIT3, RBM25, TRAPPC8, ETV1, DIPK2A, LRRC59, P4HA3, AGBL3, SUN1, RNF146, SKA3, PLIN2, METAP1,
FCRL4, CAMP_HUMAN, CDHR5, ZNF675, NDUFA1, HSFX2, LMO2, IBTK, STX8, POLR3H, RPS6KA1, BAZ2A, DYNC1H1, SHPRH, PDCD6, LYPD6, ZNF407, TSPAN1, RPS26, PPP1R14A, DFFB, NAMPT, VNN3P, ISCU, PGAM5,
SOFU1, CLMN, SLC25A47, ZNF483, ERVW-1, ZNF334, TERF1, FOLR3, LEMD2, TSPY1, TRIM56, KLF6, CAPRIN1, GYPC, CCP110, CD164, PELI3, PKP4, ERFE, USP47, GAL, RET, RSPRY1, CS, EFCAB5,
GOLGA8F, MRPL41, FASTK, PFKL, FKBP11, PINX1, BTBD6, ANAPC7, PLXNB2, PLSCR4, CYB561A3, ZBTB10, BMI1, PPAN, SYNJ1, ABLIM3, MRAP, UGT1A6, KIFC3, TTLL4, DCPH1, BIRC3, MOCOS, TRIT1, GPRASP2,
LPIN1, S100A12, KRT6A, REXO4, NUP205, DNMBP, TMEM255B, RAD9B, APLP2, MUC5B, SUGP1, MTA3, DCTN1, CKAP4, ABHD12, NMNAT1, SRXN1, CRISPLD1, TMEM9B, TMEM154, FOXK2, TMEM117, ATP1A4, TSPAN12, RBMXL2,
SPATA2, ZNF17, PARD3B, CAP2, SLC35A1, LRBA, HSPA14, CDNF, TTLL9, SUPT16H, B5MC82_HUMAN, TXN, FBXO24, ETF1, RELN, EHD3, SVIP, NXF2, CNDP2, TEC, PAK3, CHIC1, RSPH1, ZNF383, ITGA3,
COMMD2, ANKRD49, CALR, CTBP1, SSPN, FBXL22, ZNF705A, SAR1B, ARMCX1, ZSCAN30, CASZ1, UPP2, VIRMA, BTRC, PPT1, ELF2, OR1Q1, NUDT14, CEACAM21, KLF3, POFUT4, BRD9, ADAM11, GPX1, ALDH1B1,
PLCG1, MARK4, TSC22D3, PPP6R2, C11orf52, COL1A2, MRPL2, FOXD4, RNF114, MICALL1, DPM1, PTGR1, EXPH5, TRIM6, DAAM1, LY75, NSUN6, ZBTB44, ALG14, ODAD1, SSX2IP, OLFML1, GTF3C6, P2RY11, DEDD,
UTRN, H2AC8, RETREG3, NR1D1, PCDH15, NDUFV3, ATP6V0B, TSPAN17, CRLF2, GCGR, SOX18, TUBD1, MGST2, PDIA2, IKZF3, FN3KRP, XPNPEP1, AP1M1, DOCK9, TCIRG1, GTF2B, OCIAD2, FKBP5, USP1, METTL21A,
RUVBL1, KCNMA1, MGAT5, CCL18, MOV10L1, HMX2, CST8, SMIM20, ITM2C, PSMF1, TTC1, BCKDK, KIF3B, TBC1D3, PGS1, CAP1, CYP2C18, DBR1, ASGR1, BTN3A2, CBX3, FKBPL, PILRA, ZFP36L1, EIF3A,
CEP128, POPDC2, ZNF165, DRC4, NISCH, SECTM1, HBB, VPS53, PRXL2B, TEAD2, MKLN1, CREB3L3, CHMP6, ST6GALNAC6, ELMOD2, NIT2, GDA, PBLD, DMTN, RBMXL1, CDC50CP, DIABLO, PLA2G15, SHC1, SLC30A9,
ALCAM, VCPKMT, ARHGAP8, NUP35, APOLD1, BRD4, PEX12, KHK, SYNM, TRMT10A, PHLDB3, DNAH11, ST6GAL1, B3GNT6, TLL2, BIRC8, GALNTL5, KAT6A, SUPT7L, CD74, HSPBAP1, CCK, RIPPLY3, SCG3, UBXN4,
COASY, ZNF227, ACADSB, P2RX7, TRIM37, GCK, COMP, TRIM28, VPS26B, ITGA6, SEL1L, AKR1E2, C1S, ARSK, WDR74, RPL17, FES, COL6A1, BANP, EFHD2, XRCC1, DNASE2, EFHB, MYO18A, DYNC1LI2,
TSPAN15, APPBP2, ANKRA2, RMND1, GAL3ST1, IPO7, ODR4, MFAP4, SCNN1A, CERS4, AHCYL1, LIPC, LRSAM1, STX4, TLE4, CUL3, BZW1, KATNAL1, MLLT6, KLF13, EFTUD2, COX5B, OR4C13, RASSF4, BPIFB1,
STEAP2, DLD, UBA1, TXLNG, RPS23, NANOS2, NME5, SCNM1, AMDHD1, LMCD1, CDKN1B, DENND1C, ATP5ME, CD7, AVPI1, TTC21A, IL33, AMY1A, TUBGCP6, MRPS18A, FMO4, SIPA1L1, RPS27L, SAXO6, FSAF1,
RNF44, WWC2, MAP1A, FBXL19, TMED4, HTN1, IFFO1, EXOC3L2, FCN2, INTS3, CCDC88B, SLC25A16, UTP14A, GK2, SETD2, DHRS7, EPHA2, SLC66A3, PAPOLB, SCML4, SMARCA5, MTPAP, SF3A3, AP1S2, ACYP1,
ZNF524, PPM1K, PBXIP1, SMG8, NUP62, SNRNP200, TRIML1, FYTTD1, CISD1, IL18, LMAN2L, APLP1, AFMID, KLF16, DMGDH, MUC15, SELENOW, TMEM11, FIGNL1, CERS6, NDUFA12, LGALS9, MTDH, ADIPOR2, TPI1,
C1QTNF9B, ATG4B, SFXN5, ASB14, ABCA8, OASL, LIG4, CLCN2, NOC2L, SLC22A2, KLF5, PPFIBP2, CES2, SLC1A6, MARVELD3, WIPF2, TTPA, TYW3, HIC2, ILF3, PLLP, FMO3, UPK1B, LIAS, HDAC1,
UBE2J2, RECQL5, ADRA1A, DNPH1, SMC6, TPM3, TPRKB, PIK3C2A, SLC4A10, ANXA2, ZNF219, HSPA4L, PYGB, CDC5L, AMY2A, GRAP2, C3orf52, STRN3, CD2BP2, ZIC1, DCAF1, BBC3, STARD10, OR2M3, MBL2,
SLC13A5, COPS6, TEKT5, COL9A1, TMED10, FOXRED1, RAB11FIP3, TIGD5, FCER1G, NOP56, AOAH, WSB1, TIPARP, ATG16L1, SMUG1, ZNF44, GPR107, UHRF2, CCL21, PM20D1, AP1S1, ZP4, ANAPC2, VWA1, SRSF9,
PUS3, DEFB108B, ELMO3, PLXDC1, VWF, BNIP3, OTOA, RPS21, UBE2L6, HACL1, H3-3B, KLHDC7A, CYP2U1, FETUB, ACSBG1, TMEM115, IDH3G, FRMD8, ALYREF, APOE, ZNF550, HIC1, ACTR10, SIGLECL1, TENT4B,
SLC38A10, ARFGAP2, ZNF490, FAM131B, PPCS, PRRG4, CUL1, PHACTR3, YPEL3, VPS26A, AP4E1, ARPP21, PIF1, SH2D3C, CYLD, TRMT1L, NOX4, ZMPSTE24, MID1, WAS, DEFB125, CDY1, C2orf15, KCNE1, STARD5,
DIXDC1, SIGMAR1, SEC14L1, SPTA1, ANKS4B, CP, SUCO, CD40, OR8B8, PABPC4, JCHAIN, CDK13, WDR45, AGMO, CEP131, SST, ACTR6, APOBEC3F, IDH1, OLIG3, CEP112, RIPOR1, SOD3, METTL13, B4DKV0_HUMAN,
H1-10, P2RY2, XKR9, ATP23, LAMP5, KLK8, ARPC1B, DPYSL3, TGFBI, ZBTB46, TMEM50A, FCGR2A, B4DQ47_HUMAN, CDK15, MAGT1, TMEM97, IKZF2, GALNS, SYCP1, KLRK1, MUC4, TWF2, ARSB, SNRPG, PALS2,
PDLIM2, CEP44, SPG11, UBE3B, GATD3, PMPCB, WDR24, MAP3K7, TMOD3, HNRNPAB, DUSP19, SIMC1, ACTB, SULT1A2, SELENBP1, DDX46, RASD1, SH3BP5, RNF213, CIAO2B, PLBD1, RETREG2, MFF, WNT1, FUNDC2,
GSTCD, RBAK, HARS2, UNC80, RHOBTB1, PTOV1, ABCC8, EMSY, FARP2, UBL5, SPMIP6, DDX17, SIRAL2, TAF10, DIP2B, CPM, CCIN, NPC2, IL21R, SENP2, GSTT2B, CCDC87, ZNF382, PDK3, TEX28,
IFNGR1, EMILIN3, SLC22A3, EIF5, THAP12, RCE1, BCORL1, SCARF1, CAMK2D, DNASE1L2, CTBS, SLC16A9, SDC4, ACTR3, ADAR, YBX3, HSPA13, HEBP1, RBMX, RBMY1J, MIP, BRCA1, TOM1L1, TMEM94, TNRC6B,
CXCL12, ACSL3, PLPP6, MORC4, GSDMD, ASPN, RAG2, RUFY3, EAF1, ATG10, C1QBP, IRX2, PARP8, PABPN1, SLAMF8, TOMM34, SSBP2, CALML4, XRN1, OR5H14, PRDX6, GCDH, ULBP1, LPCAT2, YWHAE,
RAB1B, PIGN, FYB1, CRB3, LPAR6, TPSAB1, DCAF6, ATP6V1A, CBFA2T3, CHRNA1, RAB13, MCF2, PHF12, PKP2, NOP14, SLC25A18, NOAZFP, ZNF254, MON2, UBE2G1, DMRT3, UBXN2B, KIF7, RBM17, MYL5,
SGK3, VASN, PKIG, DAB2, HNRNPM, SPACDR, MRI1, TLR2, CYB5R2, CMBL, MAPRE3, OAT, MAD1L1, APAF1, DLST, CDH3, FGF18, XPNPEP2, WEE2, RAD23A, CERS3, ATAD3C, MYO1D, SLCO4A1, DEFB132,
TMPRSS9, COX8A, FKBP2, SLCO3A1, F9, CRYM, PPEF1, CHSY3, CAPZA3, SLC12A7, CELA3B, MTERF2, CYP2C19, TDP2, ELMO1, MAGEA1, CDK2AP1, UBIAD1, SLC34A3, BPIFB2, WWC1, AVEN, SLC12A4, CATSPERG, SEL1L3,
EID3, BCLAF1, PHAX, ALDOB, TCF12, SPPL2C, LBH, SURF2, LTN1, TMEM208, HAUS4, DYRK4, CHST7, PGA3, SIVA1, HMGA1, ACTR2, NUP85, ZSCAN29, WDR81, AKT2, TAC1, ZNF776, STAG1, PRKAR1B,
LPAR3, ERI2, RPS7, SLC22A23, GNAQ, SLC22A13, ZNF665, PGLS, TP53TG3C, SVEP1, RTP2, UBR4, ZSCAN32, SMG5, ARL8A, BTG1, TST, APCDD1, TMEM78, PSMB10, GLIPR1L1, TBC1D9B, CNOT12, HMG20A, SDE2,
MED25, SLC17A2, GTF2IRD2, LYZL1, RBM26, IPO13, IGF2R, SDHD, SEPTIN10, CA5B, ZNF394, INTS11, HBM, CLU, TNNC2, PRR4, ABCB4, NEMP2, SPN, CNOT10, ESD, IL7, ARSA, MYBPC1, FGG,
KLC2, ZNF335, U2SURP, CD46, KLF15, BCO2, CCL2, RAB6A, SYNJ2BP, ADH1A, H1-4, SSR1, KPNA5, E7EVK2_HUMAN, TGFBR1, OR6F1, ALDH18A1, GIGYF1, AIMP1, TADA3, RAB17, FXYD4, CTSV, GPNMB, PTPN2,
LIMK2, PTP4A2, CSRP3, MACROD2, NES, TMLHE, TSPYL6, SLC17A8, GPR39, ITGB6, SENP6, GATAD2A, ACSL1, H3-5, MICAL2, COL1A1, BABAM1, SHMT1, DDX28, CSNK1D, MAST3, RASGRP1, CYP7B1, TMEM35B, ASL,
PHF1, YARS1, ENPEP, IFT22, TEX13A, PHF3, CFHR5, ACAT1, PRAC1, RELL1, SLC7A9, CACTIN, PSME1, UGT2B4, SMN1, FST, SNTA1, USP36, KY, PRDM14, LIPE, INVS, UNC50, MARCHF7, CD2,
ABCG8, FGFR1, ASPM, ARCN1, SHISA5, KCND1, MED1, CDO1, SARDH, LUZP1, GAS1, ARMC3, CDCA2, PIK3IP1, OR5C1, HSD17B10, CYP2E1, PARP10, OR7D4, ERG, MFAP1, DSG2, GPRC5D, AGPAT2, PSMC2,
STX5, CASP10, RBP4, VTI1B, RBMY1F, NBPF12, CD5, EPPIN, MALT1, P14, DEPDC7, RPS3, G6PC1, STX10, PRELID3A, GTF2H5, PPP1R13L, ZSWIM2, GNPTG, LYRM4, EIF4A2, IFIT3, LYRM2, ZBTB45, COPS2,
TCF25, DPEP1, KIAA0319L, NPY1R, TOB1, INPP5K, CBX4, SP8, UGGT1, KCNK6, OR52E8, TOM1, PTPRN2, AOPEP, CADPS2, PRR12, PIH1D2, EDEM1, SLC6A6, LDAF1, CDC25B, ORC3, RNPS1, NR0B2, MYOCD,
AGR2, F2RL1, ENTPD8, IFT80, SQLE, KCNK16, CPTP, GTF3C5, AMER1, MIF, TXNDC2, VAC14, PLCH1, TPCN2, MAP3K12, TUT4, C2orf66, SPOUT1, RBX1, RNF128, LIN7B, MCM3, TPD52L1, COTL1, EIF2B1,
RASIP1, FAH, NAV1, CNTD1, SPATS2L, HACD2, CTH, EIF4E2, EML2, UBR1, TBC1D3F, KLHDC3, HM13, G3BP2, AZU1, HMGXB4, TBC1D14, SLC25A11, KCNIP2, CCT6A, USP43, CPXM2, SMPD4, GALNT10, RPS15A,
LRRFIP2, USB1, PROS1, CKS1B, GPAT3, ANGPTL1, POT1, PTGDS, KCNJ11, FCRL2, INTS1, ST7L, NECTIN3, LACRT, TGM4, P3H1, ANKRD34A, KNL1, TMEM116, SLC25A22, PRPH, HK3, NEURL1B, POP5, ANKRD11,
ZNF384, KTN1, SERPINF2, LARGE2, CPS1, JMJD8, UBXN6, SFI1, HOXB7, RBBP6, CHMP2B, ASZ1, FUOM, BLZF1, THOC7, H7BYR5_HUMAN, MOGS, INPP5F, SPEN, OR51G1, BCKDHA, DNAJC22, PALS1, MAT2A, DPYSL2,
EIF3D, GNRHR, SMG9, DHX29, GINS2, SLC33A1, HSD11B1L, RRP7A, BCL7A, EEF2, ACBD4, SLCO2A1, GBA1, UBN2, PDP2, ABCC1, CLYBL, SORT1, ID1, APBB2, PARVG, TAF1A, TBC1D5, KNOP1, RLN2,
SALL1, FNTB, MPRIP, MED12, CCL20, SCRIB, TMEM174, PELO, LPP, CHTF8, EEFSEC, DSEL, OR2AG1, TRMT11, FDX2, USP44, HAGH, ACD, CTCFL, RNMT, SGCB, PID1, MMP2, MCTP2, CPXCR1,
VCAN, NUDT6, CXCL1, PNMA1, HDGF, KCNN4, MFN2, MBOAT2, NOB1, PLAC8, AKR7A3, HES4, CIMIP2A, GSTA4, IGSF8, ZNF354C, SH2D6, SEC24A, F7, SLAMF7, CNBD2, GDPD5, AMPQ_HUMAN, NACA, NBPF10,
SEC24D, HSPB7, PIAS2, ATXN3, PGM3, NCOA6, RNF144B, GRIK4, CEP170, NNMT, SEMA3D, EPS15, TPD52, AKAP12, GDAP1, CRTAP, BIN1, COL4A6, CALM1, CLDN14, HNRNPD, JPT1, BCL2L12, TSHZ2, TPX2,
ACY1, SLC9B2, HCCS, DNAJB4, GRAMD1C, PDE8A, UMPS, CYP2A6, RAF1, ABI3, EFNB3, IL1R1, ICAM3, CDS1, FAF2, GASK1A, BAG4, SLC6A14, BCL2L10, ZC3HC1, TBC1D22A, ELMO2, ZNF609, ERP27, PNO1,
DDX11, PI4K2B, DAZL, NDUFB5, PSMC4, TM2D1, ENO1, DLG3, FBXO38, GARIN2, SLC51B, VPS41, NANOGNB, SPANXD, ZMYM2, SRSF1, TAOK2, SEPTIN4, MRFAP1L1, IRF3, HSPA12B, MRPL20, KLK1, POLG2, PLIN1,
GMEB2, ATP6V1E2, HSFX1, DLGAP2, IL2RG, TCAP, TIRAP, NCOA7, GLA, GPX2, SPTLC1, BCL2L14, TBC1D3B, FGF8, IL38, DOCK8, SV2B, UNC45A, ZHX3, QSOX2, TBC1D32, EIF2B5, NDUFS1, SMAD1, DSC2,
ORMDL3, EDRF1, SRPRB, ZNF331, E9PME8_HUMAN, CTRL, IRF9, SEC14L4, SLC36A3, MFSD1, METRN, VCP, CHCHD10, MAP3K11, KDM1A, CLN3, PRKG2, KRIT1, PAK1, LRRC55, OR51S1, NUP133, PROK1, LRRC37B, GLTPD2,
TMEM167A, SIRPA, KRT7, CDV3, USP10, TBC1D25, MIER1, AP3D1, SPATA22, SCGB2A1, ZNF548, AVPR1A, HECW2, TNS2, EFR3A, POLR2L, OR10S1, RIGI, ID2, PAQR7, PHF14, S1PR5, FBF1, TM9SF3, PIP4P2,
HMCN2, KPNA3, PRPF38A, ARHGAP26, LIG1, KLHL7, BRPF1, ACTR1A, SLC16A5, PAFAH1B2, ARHGAP20, DPEP2, RNFT1, LAMB1, CPSF3, CCNQ, CSN1S1, MYLK, IL13RA2, PYGO2, AGAP3, LMNB1, PPP3R1, SYT8, UCK1,
CNIH2, OS9, LRTM2, PPHLN1, CBX5, PDE4DIP, ST6GAL2, NENF, LANCL2, RDX, SIKE1, OAS1, PMP2, RASA3, PTBP1, ZC3H14, AK5, ZNF823, STC2, TARBP2, RBCK1, MPP3, ERLN, AIMP2, C18orf32,
PODXL, INSIG2, ETFB, IZUMO2, SFMBT1, CALM2, SPTLC2, SMIM8, LMO7, RAI14, MAP2K2, QPCTL, RBBP7, AGL, TEX28P2, DKK3, ANKRD6, KIF2A, ARID4B, IL11, TRIM49, TTK, NUCB2, EXOC7, ZNF785,
TBC1D3G, NHLRC3, ARHGAP19, GSTO2, LARS2, CMTM4, GPR61, SERBP1, COA5, PTK7, CLEC7A, NME6, EIF2AK4, PRCC, PARP4, KHDC4, ZFYVE27, LHX9, PRMT2IP, POFUT1, NDUFAF1, MTHFD1, PAICS, NUMB, RNF115,
NLRC4, TMEM87A, LACTB2, ARHGAP11A, ZNF555, ZNF638, IRGC, RGL2, NR2F6, MDM4, PCM1, CACFD1, PGGHG, MTSS1, TMEM156, BBOX1, MED6, HRNR, PA2G4, TMEM60, DNAAF19, PAH, CHAMP1, CSN2, RPL5,
SCYL3, EDN1, VNN2, PRKCH, FSCB, CSTB, BOLA2, TMEM38A, GLUD2, RCBTB1, ENPP7, YY1, MPG, RGS5, MAGEF1, BCAR3, ADAD2, FRMD4B, BLTP1, ZNF461, SLC35A2, ZP3, TNFRSF10C, EYA4, SMC2,
PTCHD1, HSF2BP, TSLP, YBX1, PVR, MMP10, LTBP1, TUSC2, ZNF414, RNF34, BRD3, BZW2, ALKBH5, EIF5AL1, TPPP3, SMPD3, GDF5-AS1, SLC23A2, MMP7, OGN, ABCB5, ZNF365, PREX1, DIDO1, GOPC,
RPL34, RAP1GAP, HABP2, HHAT, S100Z, TSNARE1, AIFM3, TPGS2, PLIN4, CYP3A5, ALG9, FAM234A, GAS6, DEAF1, SLC6A19, FBXO21, PARK7, FRK, SLC44A2, H6PD, HELLS, HTRA2, ANKRD26, SGSH, EMC10,
TRPC6, SULT2A1, PADI2, CPT1A, OR2L2, NCOR1, VMO1, BET1, GFRA2, TOMM6, CYP2D6, CARD8, TOMM5, DRC1, SNF8, TUBGCP3, ZFYVE16, USP18, HAAO, RNF145, RPP30, CCL23, CDK16, KLF9, PRL,
NCS1, USP14, COL6A2, PEF1, PKN3, PAXX, ESCO2, ZNF532, DONSON, DUSP28, BIRC6, FAM107A, IGDCC3, FGFBP1, NDUFS6, RPL27A, SH3BGRL3, FHL3, SLC26A4, CLDN12, TTLL10, FAM151A, ADAMTS13, COQ8B, MNS1,
CARS1, MBTPS1, LDHD, MRTFA, EVI5, E9PJC4_HUMAN, LTA4H, SEC62, CCL27, ANGPTL2, PPY, CTRB1, SLC20A1, ZNF564, EPHX1, PTGFR, PLSCR2, B4DLE8_HUMAN, SHARPIN, PREX2, RCSD1, KLF17, TOE1, NUBP2, NFATC2,
TMPO, NANS, PMVK, CRIP2, SPINK1, MDK, SAMD1, CTNND1, TAOK1, FBXO33, WDR83OS, PLEK2, POLRMT, ESRP1, KCNK1, SUPT3H, VAMP2, F10, LYPD4, FANCM, SART1, SLC24A5, DBT, DIPK2B, OSGIN2,
ERLIN1, LBR, HIF1A, CDCA7, SERPINB5, LGR4, ALDH3B2, ACOX1, CDC42, UROC1, ADRA2A, HLA-DRB5, WDR45B, DENND4C, TNC, OSTF1, SFPQ, STK36, FABP7, IVD, ASB7, SKA1, TRIM60, EPPK1, GEM,
GNRHR2, MCM2, GPX4, ILDR1, GAD1, NKX2-1, PON2, TSLIG3A, ZFP36L2, AGT, POF1B, TRIML2, AFDN, ENOX1, ZNF181, TMEM64, OR10J5, LOC440335, BBOF1, FIP1L1, ACBD3, SLC52A3, STAM2, DGKZ, SNX11,
GSTO1, LRRC26, ACER3, HPN, ATP5PD, TEK, RASSF8, SLC61A1, TRIM33, PDE7A, EPS15L1, WFDC1, ARID4A, PPP2R5E, TMEM107, KLKB1, CLOCK, SPHK1, NCBP3, ALDH1L1, KLHL10, CAPS2, POLL, GORAB, IQUB,
DLGAP4, EPB41, SMYD5, ZNF300, TIMM13, CXCL16, SBF2, HTRA3, NPL, TMSB4X, CNNM3, NPR2, HNRNPUL1, DDX21, PDIA5, NXF2B, ROBO4, DMRTB1, MRPL52, TMEM192, MPHOSPH10, PIGL, POLR2J, HPS3, SOX7,
ART3, PARP14, ANXA13, CCDC61, NEK5, HHIPL2, IGFALS, SPATA31H1, METTL2B, CDKN2C, SYT12, U2AF2, TVP23B, DRG1, HMOX2, HMMR, EFNB1, H4C5, CERS2, SEC31A, PLEKHH3, UVSSA, UCMA, SRP19, SPOCK1,
C11orf87, CCDC6, HCAR2, SLAMF6, HSD11B1, SLC30A8, CD59, FKBP10, ABCB10, CIC, NTMT1, CSNK1G3, MTR, HPCAL1, COA6, NELFA, ZNF829, CPEB4, EDARADD, HYCC2, RUNDC3A, MZB1, ATAD2B, CPLANE1, GUK1,
OR1J4, PRKACA, NDUFS5, H3BM72_HUMAN, NOP58, NACA2, RPS24, HNRNPDL, ZNF788P, SPC24, RALY, GSTK1, SPATA31B1P, LAMA5, RIPK2, ADAM19, ARHGAP4, TRIM17, DCAF7, ADAM32, KCNJ10, PAWR, ATP5MF, AKR1A1, AFF3,
NID2, JCAD, H3C7, SELENOP, AGPS, EHMT1, SEPHS2, MS4A12, SHROOM1, AURKB, PPP2R2B, PHKG2, CDC37, PPP3CA, RAB33B, TRAPPC2, TMEM69, SERF2, NFIL3, NPHP4, ARID1A, GIMAP5, PIBF1, FOLR2, ACSS3,
COMT, CDC42EP1, ATP1A2, TMED9, BCL6, FRZB, IL1RAP, PTPRF, ZNF513, ESAM, MXD3, SCGB1D1, ING4, SERP1, COPB2, OR4M1, RND3, SOX12, GPAT4, MYBBP1A, SCRN3, ACY3, SLC26A2, KPNA4, NLRC5,
SYBU, TGOLN2, SDR42E1, MRPL45, ETHE1, NSF, APP, MAOB, OCIAD1, IGFBP4, NAP1L1, AGBL5, EMD, IGSF11, CTNNA1, PPFIA1, OR5K1, FFAR3, SLC38A7, BMP1, STMN2, PAK2, TMC5, WDR62, SLC38A4,
VPS4B, MCL1, VGLL4, RYR1, CDC14B, ALDOA, ITFG1, PARP3, SLC6A12, GP9, BAG3, TELO2, VMP1, TRIM35, MRAP2, CCNH, ICMT, KRT8, TNFRSF9, SACK1G, ADPRHL1, SH3BP4, B4DIM8_HUMAN, ZXDC, LNPEP,
ECHDC1, MLX, HOOK2, YWHAB, MTHFD2L, KRTDAP, CYP51A1, PWWP3B, NUP50, VPS39, QRSL1, CELA2A, SLC7A6, NAA15, SLC41A1, ECM1, PARD6A, GTF2F2, HADHB, ANK3, SERPINA10, COPE, TP73, CLTCL1, RPS28,
EEA1, INO80Cp, FGFR1OP2, PELI1, M1AP, ZFYVE19, XKR3, DSP, MCMDC2, PISD, ZNF408, PLA2G6, TMC1, FOS, RICTOR, SPATA9, USP5, DOCK5, EFNA1, ZCCHC14, MAPK1, MOB4, ZEB2, SMAD2, NEK7,
CEP43, COL12A1, NOL8, ITGAV, GCHFR, PDZRN3, HIPK2, LFNG, PLAU, MAVS, GPR157, SLC9A9, SPIB, SEPTIN12, SETD1B, CCDC70, BMP8B, CHST3, ALDH3A1, SLCO6A1, ACOT11, NOL7, TUBG2, LINC02903, SMAD4,
SETD1A, GOLPH3L, NMRK1, WDR59, INTS12, TAX1BP1, CYP1A2, TSC22D1, IL1RAPL1, EFHC1, AGK, TSPAN4, REST, CALHM6, VKORC1, CDC42EP3, OXTR, MBD2, GLDC, C19orf18, GZMM, GLUD1, FARSB, ELP6, WBP1,
PCNA, ECHS1, PLP2, TMEM161A, CETN3, HIKESHI, TMEM132B, SHB, DNM3, FNIP1, RAD52, ARL6IP4, HPGD, IRF4, GOLM1, BANF2, LRRC41, PPIL3, RYK, TMTC1, GP2, PRG2, POMC, ZNF280D, MSL1,
MSR1, CPNE3, DNHD1, TUBA3E, TMSB10, ACADL, SLC4A2, SAE1, SETDB1, OSR1, CFL1, IFIT5, CDK12, MTFP1, GUCY1A1, RNF111, CFAP74, INF2, ENTPD5, DLC1, INHBA, ZNF567, NAGS, ABHD1, YRDC,
BUB3, FSTL5, OR2L3, CLTB, UBC, CST9L, CYGB, PRKACG, PRODH, TRIM22, SUMO1, SDHB, H2AC1, RABL3, SLC28A2, SH3BP2, RPUSD4, NGRN, MST1, SORL1, COQ5, CFAP53, ZNF18, DOCK1, EXTL3,
SOSTDC1, RDH16, AUNIP, CATSPER2, TMF1, CXCL8, GRM1, LZTS2, PGAP4, SACM1L, PIM2, PPARGC1A, COQ2, THOC2, ARL4D, RTEL1, NCK1, CTLA4, FUCA2, THBS1, COL14A1, STRA6, H3C8, SQSTM1, GNAL,
SCNN1D, CMYA5, COL23A1, MTHFSD, ZNF24, CHMP1B, VANGL1, MRPS16, DEFB129, FLNA, GRB2, UFSP1, CSNK1A1L, RPL36, ALAS1, ENTR1, SLC9A3, TLK1, PGC, PGD, ATPAF1, SPATC1, NCEH1, RPGRIP1L, SEPTIN6,
CCDC146, PDCL, ATP5F1E, S100A4, FSCN3, KIAA1191, UBR7, GALT, RIBC2, EPRS1, AKR1B15, SPIC, ZNF184, EFCAB10, TOR3A, PRSS57, TNFSF13, VRK1, TMEM204, ZNRF1, FER1L6, ITSN2, CHD2, FABP3, APOL2,
ATP7B, ACSL4, SUN2, PC, RBM22, CD82, MPO, CARHSP1, ANLN, TBX3, RAB3IL1, NUTF2, PSMD3, PRKAR1A, CFAP70, IGSF9, HERPUD1, ANKFY1, ZBTB2, FGL2, GORASP1, SLC7A10, AGBL1, ZFAND4, AADAT,
DPPA3, BMX, KRT80, TCOF1, FRY, CCT4, ZNF439, PIGF, UGP2, PRPF40B, IAH1, LAD1, THOC5, MS4A7, RBM14, CLGN, RNASEH2B, HAS3, PRDX3, CHCHD4, ESYT1, DCAF5, NPC1L1, CMC1, RHOXF1,
IFI30, SGCE, ITPR3, NPHS2, PAFAH2, TP63, HPS5, NAP1L2, CLDN9, LY96, DMRTC2, CALR3, CFAP52, POTEI, GPR18, KANSL1L, H4C9, RIC1, ARFGAP1, PRKCI, ADGRF4, COBLL1, SETD3, RFPL4B, B4GALT7,
SDF2, TFAP2A, EBNA1BP2, MACF1, GAPVD1, ITSN1, RAD17, PHB2, SLC60A2, IGLL1, RDH5, MMP23B, F8, RCN3, UFM1, FGF9, PLEC, DVL2, KLRC1, USP9X, MED4, CIMAP3, INPP4B, GPS1, TNFRSF17,
RNF5, COP1, PRKG1, PRKAR2A, POMGNT1, TSC22D4, GGT6, STC1, MYOF, TMEM217, MAN2A1, CAMK4, UGCG, GOLGA8A, FH, ZNF230, CDCP1, NDUA7_HUMAN, DDX56, RPL37, CDK7, NDUFV1, MTNAP1, LARS1, VASP,
IFT88, TTC5, MMP16, HMG20B, PAIP1, MARCKS, MAP4, DDX52, CCDC81, TOPBP1, XIRP2, ACTL7A, NANOS1, TBKBP1, HINT1, ZNF343, SNX18, SIRT2, FLACC1, TRPV1, TP53I11, STS, MIS18BP1, AP1G1, IPO5,
PPM1A, POTED, PRCP, PADI4, PPIG, PTBP3, ARHGAP36, MRC2, QPRT, RNF207, CARNS1, CHCHD6, DDR2, TREH, MATR3, SNX27, SLC28A1, ELAVL2, CLK4, ELOVL5, GCKR, DNAJC3, SPP2, ITIH4, PRSS50,
DNAH5, PCDHB8, N4BP1, DTNBP1, SLC45A4, H2BC10, PLEKHB2, TP53TG5, PLAAT3, PAXBP1, NIPA2, TCF4, KIF1A, TBCD, OPRD1, MTCL1, CIZ1, ATP5PO, MAN2B1, INTS8, ARHGAP42, EGF, ANKRD7, NXN, HDHD2,
HS2ST1, TFAP2C, LCMT1, SRA1, PITPNM3, EMC1, EIF2AK3, DENND6A, TIAM2, NUP42, MRPL49, PNRC2, LAP3, CHDH, CEP170B, AACS, BIN2, BPNT2, RB1, IGFN1, VMAC, SCARB1, RDH11, FRMPD1, CEBPA,
CCDC85C, CABLES1, GRK4, ADGRL4, MME, ARHGEF2, DNAJC5B, MCOLN1, STAM, KCNMB2, TMEM25, CTC1, UBE2J1, RFX4, CDKN2AIP, PCGF5, ATF1, CDH16, TBL1X, ACKR3, DNAI2, DCP2, TSPAN8, H3C12, VIP,
SFXN1, STAMBPL1, GOLGA3, FBXL5, USPL1, ZNRF2, FOXJ1, CCNF, SOS1, TSR3, ZBTB33, NIF3L1, LSS, PHETA1, CST4, NSUN3, CETN1, RBMX2, ZNF92, PMM1, SYCP2L, PLEKHG2, NRG1, DNAAF1, CEP95,
DCAF12, F13B, EXOC2, ZBED1, GAPDHS, SCAF8, PPP1R21, TRAF5, OCRL, CFAP91, SH3RF2, SHANK3, SLC36A1, TSGA10, RPRD1A, SCN7A, TOM1L2, ERO1B, HSPG2, STK40, SLC4A7, HNRNPA2B1, SCRN1, FILIP1L, KLHL25,
MTUS2, ATP5MC2, CMTM1, TMEM126B, RCN1, KCNE4, LEAP2, TJP3, AIF1, MANEA, OTOG, PCNP, RPS6, BAGE5, SKP1, PPP1CC, UBAP2L, GJA9, GLCCI1, GAL3ST4, STOX1, MSRA, ARV1, CHTOP, FKBP15,
ADH4, CCDC25, S100A16, NUCLEOLIN, ORM1, FAT2, TJP1, TRAF3IP2, AFG3L2, ACOX3, LMAN2, CDK17, PLCD3, ANKRD17, GEMIN2, RPL14, ADPRM, NDUFB11, CDK5R1, DPP3, DEFB107B, BUD13, CHRNA2, WDR13, CDCA8,
RRP1B, VPS51, LEO1, TDRKH, IGFBP2, HHLA2, ZNF221, FERMT3, ZBTB35, SDR39U1, CARF, GFM1, RNF20, C2CD2L, LGALS1, ULK2, COQ8A, DBNDD2, TMEM132E, MOSPD3, WHAMM, MAGEA11, WDR5, VWA8, MCTP1,
SEC16A, PSMD5, SPATA31F1, HOMEZ, PUS7L, CHST13, DNAJC5G, RBM33, COL4A5, GZMA, CHP1, RALGAPA2, ESR1, NCOA3, CAPSL, PIPOX, BBIP1, SLC43A1, LARP4, PTCD1, SLC10A1, PAK4, DUSP7, PIWIL1, OSBPL11,
TBC1D10C, RFTN1, TSACC, NKX2-3, CCT6B, CYP4A11, DBN1, ARAF, LEPROT, ACAT2, TRIB3, GXYLT1, TSLIG2, MAGED1, LRRC37A, KRT18, SIGLEC7, HSD17B13, PLEKHG5, LMBR1L, CTDSP2, SCG5, NUDT12, COX20, LY86,
GPR180, CMC2, H2BC7, GLIPR1, CA12, SAA4, CHD1, HYPK, RBP7, MED13, ZNF182, NICN1, NCSTN, AGA, UQCRQ, PTPDC1, ZBBX, TAF1, TCEA1, FITM2, ATP2A3, CIB4, SULF2, ACADS, IGFBP1,
TMEM53, PXN, FSD1, MBNL3, CHD8, TPM1, VAV2, CCNYL1, ROCK2, LTBP4, AADAC, PAK1IP1, HYOU1, ENG, FCAMR, SH3BP5L, CYRIA, CCNI, LIMS1, PTCHD3, ZNF628, PURA, ARL2BP, PCGF6, ZNF606,
PALM3, NKRF, SSH3, ACSM2A, CD47, CYFIP1, QSOX1, DDIAS, ISY1-RAB43, AHSA1, SORBS2, OTUD5, WNT7B, SPINT2, CCDC14, BTG4, MICALL2, ATP5PB, ZNF831, PRF1, TRIO, TLN1, CREBRF, PTGES, DNMT3A,
IL32, RPL38, SLC27A5, DPP7, GSR, USP7, ALDH3A2, HMBOX1, PDE9A, PGAM1, ZWILCH, PLPP2, NOD1, SEPHS1, CEP85, BEX2, TWF1, NFATC4, RASA4, TMPRSS2, ANGPTL4, TBX21, GPR146, XK, NXT2,
PTPN18, ZMYM3, H3-4, GSAP, TKT, SERTAD3, EMILIN2, LIMS2, DNAJA1, SRD5A1, SATL1, PCNT, S100A9, GOLGA6A, CXCL11, DOK3, GSK3B, PCYT2, LATS1, KCTD12, AARS2, DHX34, RRAS2, CCNB3, ZFYVE9,
DDHD1, IRF5, CEACAM7, MED21, SF3B1, SLC9C1, SCUBE3, ENAH, CDH13, MYOZ3, ABLIM1, ZNF275, TRIM36, IKBKB, MYADM, SULT1E1, PM20D2, CGA, SMN2, CYB561, MR1, ZDHHC20, NOC4L, ZNF598, TNPO3,
KAT5, CYB561D1, UGT2A3, TMEM126A, THSD4, EFCAB3, GPAM, RNF121, ZNF568, CEACAM1, AMHR2, MKRN1, SPPL2A, GIPC2, MRPL13, TRMT2B, NBPF11, REM1, AGAP2, SCAF1, ARHGEF12, FHL5, ACTL8, ITM2A, RPL9,
PITHD1, PRPS1, GLRX5, DNAJB11, NDUFAF5, HDAC6, PLA2R1, ZNF512B, SORBS1, SPATS2, EGLN2, TEX35, EDAR, PPP2CB, ATP5MC1, POU4F2, XPO5, ALDOC, ARHGAP33, PIWIL2, NUF2, FAXC, EFEMP2, ADAMTS20, SMARCC2,
TMEM41A, SET, MECR, DIP2A, GRWD1, SLC25A35, INO80D, TBC1D2B, CA1, MAP3K8, GPN1, APOBEC2, HOOK1, MUM1, TIMP3, SGPP1, AHCTF1, B2R5R8_HUMAN, HMGCL, FAM111A, SYNE4, TMCC1, LPCAT4, KCNK5, PFN4,
SMARCA4, TNPO1, BLOC1S2, KIAA0232, KRTCAP2, TSSK2, GIPC1, GNG5, ACP3, MAP3K2, SCAI, CASP1, TM2D3, SLC7A7, USP48, NFKBIB, BSCL2, CTSZ, FLNC, ALB, MOB3B, RPP38, PRKDC, FARS2, HACE1,
SBDS, FOXL2, KIAA2013, WDSUB1, MMP19, NECTIN2, APBA3, TRPM4, FLRT3, PALD1, ETV7, METTL14, TNIP1, MARCHF8, ZCCHC13, CALCOCO1, ITPRIPL1, ZNF329, PPP6C, FBXO11, DYSF, INTS10, PQBP1, TGFA, THAP8,
ARHGEF10L, TFEB, CEP192, RADIL, ZNF714, DTL, CEBPZ, PALMD, KPNA2, RPL7A, CENPC, ZNF207, AP1G2, PRAME, CRYGS, TMEM198, TRADD, RUNX1, SLC5A9, MCMBP, PROCA1, DPYD, HAX1, IGF2BP2, GDI2,
ADH6, ATP11B, CACNA1D, HPS4, RNF139, ATP6V1C1, TSPYL2, POU1F1, OR4K1, DERL3, DBP, HELZ2, SMCHD1, CCZ1B, COMMD7, DIS3L, MYO9B, DPY19L2, ABCB8, TSHZ1, OSCP1, PGAP6, BLVRB, NDUFA10, 61E3.4.4-001,
PCYT1A, FAM114A1, LLGL2, TCTN1, MIA3, SLCO1A2, SYCE1, CBX8, SUOX, OR6X1, ART5, PEX3, SPACA3, DMRTC1, ALKBH2, ANKS1B, QTRT2, AGTRAP, REN, RPL19, CAV1, MEX3B, SPMIP4, RDH12, SCML1,
INHA, REPS1, PAFAH1B1, TUBG1, RPS19BP1, LGR6, SMNDC1, CST2, CDADC1, SF3B3, SG223_HUMAN, CSTF2, CYP4F22, DOK7, ABCD2, ADAM29, ZNF586, KRT9, BBX, H4C4, DMPK, RNF185, LYPLAL1, GAS2, QARS,
DHH, PPP1R36, RNASE2, RPL30, RBFOX2, DENND6B, GUCA1A, TTYH3, FASTKD2, KCTD21, CRACR2B, S100A14, SLC60A1, LYNX1, LRP6, PCBP1, RCAN3, TSNAX, THEMIS, ERLIN2, NME1, RPL35A, IMP3, KLK3, CXCR3,
CORO1C, FMOD, CCN5, ABCA5, CLIC5, CTBP2, GGT2P, TP53BP1, DGKE, RAD54L, COPS3, ATL2, NUP214, ANP32E, LAMP3, PTGFRN, PLG, FASTKD4, ITGB1BP1, EIF2AK2, APBB1IP, OR9K2, SLC9A6, MAP7, GPAA1,
TAF7L, ANXA8L1, GSTM3, SKIC3, MELTF, GTF2H1, SLC26A9, EIF3E, PJA1, CDK11B, CPSF2, PEX11G, FAM120A, TG, HASPIN, FKBP9, OIT3, PPARA, ZDHHC13, ADGRA2, COL4A4, ZNF233, ATP6V1E1, MORF4L2, IMPACT,
DCTN2, ZNF750, EXOSC9, RPIA, HCLS1, PDHB, FGFBP2, WDR48, ITGA4, PECR, ENO2, SPEF1, HTATSF1, H2BC1, ADGRF2P, MGA, SLPI, SIRPG, KIF1C, FXR1, PLEKHG3, KLHL12, PSMB4, SPOCD1, CLASRP,
CDC42EP4, DMTF1, VIPAS39, UNC13B, MT2A, ASF1A, COA7, BSPRY, TLR3, EFCAB6, EXD1, ZKSCAN1, ARHGAP10, PHPT1, EHHADH, SLC25A13, MMUT, DYNLRB1, SEMA4B, CREB3, ESRRG

Term: gland
A cell, group of cells, or organ of endothelial origin that selectively removes materials from the blood, concentrates or alters them, and secretes them for further use in the body or for elimination from the body.
Identifier: BTO:0000522
Parent terms: part of whole body
Child terms with annotated genes: excretory gland (1728); exocrine gland (88); endocrine gland (9326)
